Organism: Homo sapiens
Source: Harmonizome dataset TargetScan Predicted Conserved microRNA Targets
Set type: microRNA
Association: target gene-microRNA associations predicted using conserved miRNA seed sequences
Measurement: association by computational motif search

Genes (1073):
PCDHAC2, PCDHAC1, IFT70B, PXYLP1, PCDHA10, PCDHA11, PCDHA12, PCDHA13, EIF4E2, VEGFA, ROBO1, PCDHA2, PCDHA3, PCDHA1, PCDHA6, PCDHA7, PCDHA4, PCDHA5, PCDHA8, PCDHA9, LYSMD1, TMEM236, MEX3B, RLF, GPATCH2,
CLMN, ERCC6, IFI30, MBTD1, RNF19A, DTWD2, IREB2, CCNJ, GRIP1, PXDN, FEM1B, DGKH, SESTD1, COL15A1, SLC16A14, VCPKMT, HAPLN3, ATAD2B, PDIK1L, LAMA2, RAB30, PAPOLG, COL3A1, GPR37, TMOD3,
FERMT2, GSTA4, PPIC, NASP, SLC6A14, SCML2, KIF26B, NCKAP5, SGCB, COL2A1, TIMM8B, STMP1, COL4A5, COL4A1, DNMT3B, HMCN1, TFEC, TMEM183A, TMEM183BP, PAN2, YBX3, FBN1, TMEM178B, ABCB6, MAP6,
MLIP, COL1A2, ENTPD7, CCSAP, ELN, ZKSCAN7, NAP1L3, TPK1, KIF26A, PURG, LPL, KMT5C, SLC22A7, DPYSL5, NAPB, TNFAIP3, PGAP2, ISG20L2, MAPRE1, TIMCC, COL6A3, PMP22, METAP2, SMTNL2, SHROOM2,
FAM241A, PDGFC, SMIM17, NREP, FOXJ2, HBP1, ASAP2, TFAP2C, DCAF12L1, ZHX3, KCNK10, DGKD, MCMBP, RNF39, TTC9, BACH2, ZSCAN25, EML5, GCSH, KREMEN2, ZBTB5, HRH3, SH3PXD2A, TFEB, SFTA3,
SAMTOR, HIF3A, ANKRD13B, LIMS1, NPAS3, TET2, PGAP1, ATP1B4, HPCAL4, ADAMTS7, SLC5A8, COL7A1, COL4A6, COL4A4, TNFRSF1A, ARF5, SGK1, BAK1, IGF1, VHL, RFLNB, ZNF704, NUP160, PHC1, COL22A1,
JMY, ENHO, KCTD5, ADAMTS10, PLXNA1, PRPF40A, ICOS, ARRDC3, TPM1, ASPH, ZNF469, ADAMTS9, ELF2, SETDB1, WBP1L, STMN2, ELOVL4, AKAIN1, TDG, CRISPLD1, COL6A2, BRWD3, CAV2, COL11A1, KPNA1,
ANKRD13C, USP34, COL5A2, POGLUT2, HBEGF, ETV6, ZFP36L1, GNG12, NUDT11, GLIS2, EML6, PRKAB2, PTEN, CAPRIN1, COMMD2, AMER1, IGSF1, CSRNP2, AAR2, FRAT2, GXYLT2, MED12L, MARCHF1, EHD2, CD276,
FAM167A, RIT1, COL4A2, PITPNM2, TRIM63, PTP4A1, SCAMP5, XKR7, ABCE1, MXD1, COL5A3, ANKRD49, LARP4B, GRPEL2, KLHL28, TRA2B, EMSY, N4BP2, MEGF6, BLMH, MORF4L2, PHLDB3, TBC1D7, PRR14L, CPS1,
DENND1B, NAV3, MYCN, TET1, EIF2S1, SIKE1, EFNA5, ZNF282, RTKN2, MYBL2, NKRF, HNF4G, PPP1R15B, SNX24, TLCD3B, DDX3X, MGAT4A, BCL11A, YPEL2, NFIA, CHSY1, REST, HDAC4, CHFR, SYPL2,
REV3L, IL1RAP, GEMIN2, MEST, PAIP2, ZNF396, TMTC3, COL1A1, STRN4, TRIM37, RIC1, IFFO1, AHR, MAU2, C5orf15, HS3ST3B1, DBT, MLF1, DIO2, ZNF346, GMFB, ATXN1, TRPC6, DOLPP1, ATG9A,
OSTC, GPX7, SIDT1, SIDT2, DCX, TMEM169, FAM193B, TLL1, KLHL8, CDC42SE1, SS18L1, DAAM2, RAPGEFL1, KIF24, OXTR, FREM1, CEP68, LOX, CLDN1, RHOBTB1, VASH1, TAF11, STX17, PPP1R13B, NID1,
UBTD2, GNB4, TRIB2, PLAG1, PTX3, ADAMTS2, DNMT3A, SNIP1, TUBB2A, CDKL2, XKR6, SPRY1, SMPD3, NOTCH2, PTHLH, GAB1, NSD1, PDGFRB, RNF141, VPS37C, R3HDM4, DENND6A, B3GNT5, HMGN3, ERLIN2,
DENND5B, OSBP, ADA, RAP1GDS1, SETDB2, CEACAM1, VPS13C, SPTY2D1, LRP6, RARB, PARG, CAMK1D, ARSB, WASF1, TRIL, SH3PXD2B, MINAR1, DYNLT1, ANKRD52, STK38L, NAV2, PCYT1B, CMPK1, PRKRA, CREB5,
THSD4, GID8, INSIG1, GPI, HAS3, UBE2K, CASP7, ZDHHC5, FRAS1, NEXMIF, SHPRH, JARID2, TMEM33, PDHX, ISL1, HMGCS1, STAG2, FBXW7, EML4, COL4A3, NDN, DIP2C, GNS, ITGB1, AK1,
PIK3R1, SPARC, CPSF7, SNX4, OSBPL6, RIPOR2, HMGCR, KNOP1, NID2, COL21A1, FNDC5, AGPAT4, KMT5B, SENP1, DDX46, SNRK, CTDSPL2, KCTD20, SOWAHC, KIAA1549, ISLR2, LYPLA1, ZNF518B, MTSS2, UACA,
NAV1, CYCS, UPK1B, N4BP2L1, USP6NL, ABHD4, UBIAD1, CCNYL1, YY1, CA2, NKAPD1, NANOS1, PALM2AKAP2, MAPRE2, HTR7, GGCT, CCNL2, BCL11B, FGA, HELZ, CLK2, FZD5, KLHL25, MAFB, VASH2,
SLC16A1, QKI, ADAMTS6, CILP2, PEX5, CNOT8, PRR3, EVA1A, POLE3, IL10RB, RIOK3, POLR1D, WAC, CAMSAP2, PER3, PPP4R3B, REPS2, E2F7, COL6A6, PLEKHA1, JAZF1, PPM1E, AMOT, LSM11, IFFO2,
GARRE1, RFX7, WDFY1, TRPM8, PPIP5K2, TRAF5, ERC1, ARHGEF10, VAMP7, SVEP1, CCND2, KIF5B, USP42, PLEKHA8, ADAM12, CHIC2, FBXL20, DSC2, MACROH2A1, MATCAP2, MAPK10, STARD9, USP37, COL5A1, RNF214,
CBX2, HSPG2, TADA2B, SLC71A2, CECR2, DNAJB11, DRP2, MFAP3, AP1G1, SAMD4A, FOS, DIABLO, EPS15, KDM5B, KDM5C, CRYBG1, ARVCF, IQCJ-SCHIP1, SCHIP1, KBTBD8, KCNMA1, LARP4, SLC30A3, MBLAC2, JPT1,
NKAIN1, TRIM9, YWHAE, PROSER1, HAPSTR1, TMEM201, CSPG4, SUN1, ETV4, NKTR, CEP97, FREM2, MLXIP, VTA1, CDC7, SCN7A, CAPN7, KLF4, MAPKBP1, CACFD1, PLEKHH2, DCAF12, SDK1, TGFB2, VIPAS39,
MLLT11, JOSD1, SLC36A1, LIF, ZMIZ1, RNF138, MYO16, TRAM2, TIAM1, ZBTB43, ATP6V1A, PPM1D, GPCPD1, KY, CALM3, PLEKHF2, SMIM21, PAG1, GLIS3, TSC22D3, LRCH1, C1orf226, SIX5, FIGN, XKR4,
BEAN1, SH3GLB1, LOXL4, MAP2K4, AKAP19, SLC39A9, SH3BP5L, ZBTB47, RAB12, CCN4, SLC25A15, CDK6, RERE, STX16, COL24A1, MARK3, USF3, SVIL, KCTD3, TRAF4, SLC35B2, INA, DNM3, CCDC117, PLPPR5,
RIC3, PRRC2C, DLGAP2, MOG, TMEM65, PALM, NOL4L, ZNF362, AP4E1, MAP4K4, ADAMTS17, SPNS1, CELF2, SERPINH1, ZIC5, TATDN2, CDC42BPA, UBN2, BCORL1, ZCCHC17, AP3M1, ARL4A, CUEDC1, FSTL1, DNAJB2,
NRSN1, MAP2K6, GCC2, MFAP2, LAMC2, XPNPEP1, BTG2, TSPAN14, KCTD15, UBTF, SCAF11, FZD4, USP31, BLTP3A, CPT2, ZC4H2, CELF6, PI15, CLEC3A, MAZ, UNK, MTMR4, XRN1, STAMBP, EMP2,
GNG2, PRKG1, WWTR1, ATP1B1, COL19A1, RASAL2, TUBB2B, GPR85, LAMTOR1, MED26, OTUD1, PHACTR2, BRWD1, CTNNBIP1, PIK3R3, KCTD1, ZFP36, TET3, ADAMTS18, NAA40, FBXW2, DICER1, ARK2C, NCMAP, CCNT2,
ARMC8, LNPEP, SYT9, OTULIN, DCLK3, PLSCR3, EN1, SPPL2B, PLP1, DIXDC1, NR3C1, DIP2B, CAVIN1, RTL5, CBX6, KLHL42, NFAT5, PIAS4, CLEC2L, XPO4, LTBR, KCNIP2, WSCD2, CPEB3, NANP,
TMEM86A, MMP24, CNOT6, KDM4B, NEBL, TGIF2, NCOA3, FAM168B, DRD1, TMED9, HNRNPF, AMMECR1L, TTYH2, PDGFB, VPS36, ADAMTS19, RBFOX2, RSKR, SLC43A1, ZBTB41, LAMC1, URM1, PLPPR4, DUSP2, RIC8A,
UBFD1, FBXL18, ZBTB46, TBX21, MGA, MIDEAS, GNA13, PPP1R3D, XPO5, ZBTB34, INO80D, STRN3, DPP4, PDK4, SHISAL1, NCOA4, KIFC2, ZFP91, ABHD5, FOXO3, SLC25A22, CLCN5, SH3RF3, MRE11, OSBPL3,
TANC1, KLHDC3, HDGF, TMEM132A, PTBP3, GRM4, FBXW9, SOX12, POPDC1, MIER3, F11R, YRDC, MSTN, HEPACAM, TRAFD1, LRRC58, PTPRD, TRIM66, CEP85L, BRD3, LOXL2, FAXC, NRAS, UNC13B, C1QTNF6,
FRMD4A, ZMYM2, OTUD4, SIAH3, HOOK3, CAMK2G, KIAA1549L, CCDC50, SLC43A2, HYCC2, SSC4D, HAPLN1, ARNT, ITGA11, CBX1, IMPDH1, BMP1, CORO6, SLC16A2, CAMKK2, C1orf21, SUB1, STAT3, PDP2, RHBDD1,
TNRC18, KIRREL1, EPHB3, TNFAIP1, DSG3, RYBP, TXLNG, RALGPS1, RMND5A, SPATA2L, SPAST, ZNF385C, KMT5A, DPYSL2, TACC1, KDM6B, COL16A1, PRICKLE2, FGD4, PRRT4, USP2, FAM13B, MAT1A, RNF122, BAIAP2,
RCC2, PSEN1, BMF, ADCYAP1R1, RAB15, L3MBTL4, ITGA6, MCL1, EPHA10, KDM2A, SGMS2, MSL1, SBF2, PCGF3, SNTB2, WDR81, NKIRAS2, TTC14, DCLK1, LDLRAD4, GID4, LMLN, ERP44, NCOR2, PHLPP2,
POU2F1, HOXC13, PHF14, TMEM163, NCKAP5L, VPS25, ZFYVE26, MATCAP1, ARHGAP36, SBNO1, STX1A, CTSF, EMP1, ARHGAP20, PTPN1, LGI2, DCUN1D4, IL17RD, TMEM151B, SPSB4, PPARD, FKBP4, KPNA4, NPAS4, CCDC28B,
FBRS, MAST4, ZMYM3, ARFGEF2, GPAM, FOXO4, IRS1, DTX4, XXYLT1, STRN, GTPBP2, SYT14, GGA1, CEMIP, DCAF7, CTNND1, U2SURP, CALCR, FCHSD1, DCP2, ANTXR2, KLHDC10, DCAF5, SLC24A4, PURA,
KCNJ12, DCUN1D5, AKAP13, ATP2B4, FOXN3, SLC7A6, EVA1B, CCSER2, TSPAN9, NFIB, CNR1, SERINC5, EIF2S2, TP53INP1, NAA60, DOT1L, SLC1A2, ATRN, FCHO1, TMEM250, PEAK1, AMFR, BSDC1, ELMO2, RCOR1,
CACNG4, SYT2, NLGN3, FAM53C, RAPH1, LPGAT1, C11orf87, LDLRAP1, ADAMTS5, MIGA2, ADAM19, CTC1, CBX5, MTX3, G6PC1, SLC25A44, AKT3, POU2F2, SHROOM4, BTBD7, MOB1B, ARPP19, DLG2, HNRNPUL1, SEMA5B,
CX3CL1, TYW5, AMMECR1, AFF4, FRS2, PAQR3, PER1, SERBP1, ASIC1, KIF3B, VANGL1, BACE1, DPF1, ZBTB10, IDE, SYT7, RORA, RBSN, BCL7A, TMEM266, MAP6D1, TSPAN4, SLC6A17, SCN3B, ANK3,
ARHGAP31, BAHD1, PKNOX2, ZNF512B, CSNK1G1, CHMP6, NFATC4, RAB40C, RUNX1T1, MMP2, ZNF532, DIRAS1, ZBTB40, UNKL, ATP7A, ZDHHC21, SARM1, DEF8, DHTKD1, SETD5, KLF12, NFIX, FBXO45, GSK3B, WDR26,
KDM5A, UBE2H, SCMH1, CCDC88A, AKAP5, SRGAP2, ACACA, NEGR1, BDH1, ZER1, DLGAP1, OTUB2, MAP3K2, LEP, TP53INP2, IKZF4, LASP1, ZNF24, TMEM255A, CAMTA1, VCL, SAP30L, HLF, LSM14B, GAS7,
EDC3, SLC31A1, CTDSP2, RAB14, SOCS7, NUCKS1, BCL2L2, AQP4, MROH6, BCL9L, CYTH3, SMIM12, PHF21A, KLHL9, NUFIP2, ONECUT2, ANK1, RPS6KA3, WASF2, FAM131B, SPRY4, DEDD, TMEM259, CANX, LUZP1,
ZDHHC15, TRAF3, PLXNA4, SCAI, RNF169, PITPNM3, DNAL1, C21orf91, GK5, SKI, SLITRK4, ELL2, SEPTIN3, PITPNA, ZFX, ATG14, ENAH, BBC3, DAB2IP, SYNCRIP, HIP1, IGF2BP1, FMN1, HEYL, ARRDC4,
NDST1, TMEM229B, RLIM, MGAT4B, CALU, RAP1GAP2, ARRB1, ZNF609, RNF144B, C5orf24, MAFG, FAM124A, IRGQ, TNRC6B, RTL6, ILDR2, FBXO41, RAB6B, STK35, NFATC3, NATD1, SP1, TMEM127

Gene list: hsa-miR-29b
Link: http://www.targetscan.org/cgi-bin/targetscan/vert_70/targetscan.cgi?mirg=hsa-miR-29b
